Orthochirus scrobiculosus: curated Gene Ontology annotations
Source: UniProt-GOA
Evidence codes: IDA direct assay

potassium channel inhibitor activity (molecular function, GO:0019870)
- P83244 (Potassium channel toxin alpha-KTx 13.2): enables, IDA PMID:11527374

toxin activity (molecular function, GO:0090729)
- P83244: enables, IDA PMID:11527374

extracellular region (cellular component, GO:0005576)
- A0A1L2FZD4 (Potassium channel toxin alpha-KTx 8.8): located in, IDA PMID:28179135

venom-mediated inhibition of voltage-gated potassium channel activity (biological process, GO:0044562)
- A0A1L2FZD4: involved in, IDA PMID:28179135
- P83244: involved in, IDA PMID:11527374
